single-stranded DNA helicase activity
Macaca mulatta, Gene Ontology annotations

Catalysis of the reaction: ATP + H2O = ADP + phosphate, in the presence of single-stranded DNA; drives the unwinding of a DNA helix.

Identifier: GO:0017116
Synonyms: single-stranded DNA-dependent ATP-dependent DNA helicase activity; single-stranded DNA-dependent ATPase activity; ssDNA-dependent ATP-dependent DNA helicase activity; ssDNA-dependent ATPase activity
Parent terms: is a DNA helicase activity
Child terms with annotated genes: single-stranded 3'-5' DNA helicase activity (3)
Aspect: molecular function
Evidence codes: IBA biological aspect of ancestor; IEA electronic annotation

Genes annotated directly (4):
- CHTF18 (chromosome transmission fidelity factor 18): contributes to, IBA; IEA
- WRNIP1 (WRN helicase interacting protein 1): enables, IBA
- HELQ (helicase, POLQ like): enables, IBA
- HELB (DNA helicase B): enables, IBA; IEA

Genes annotated directly: contributes to, IBA (7):
MCM2, MCM3, MCM4, MCM5, MCM7, MCM8, MCM9

Genes annotated directly: enables, IEA (4):
DNA2, POLQ, SLC25A16, PIF1

Genes annotated directly: contributes to, IEA (5):
- RFC3 (replication factor C subunit 3)
- RFC4 (replication factor C subunit 4)
- RFC2 (replication factor C subunit 2)
- RFC5 (replication factor C subunit 5)
- DSCC1 (DNA replication and sister chromatid cohesion 1)

Further genes annotated to more specific terms (2):
- DHX9 (DExH-box helicase 9)
- MCM6 (minichromosome maintenance complex component 6)
